Organism: Arabidopsis thaliana
Source: Gene Ontology annotations
Aspect: biological process
Evidence codes: IDA direct assay; IMP mutant phenotype; TAS traceable author statement

Genes annotated directly (6):
- CKX4: acts upstream of or within, TAS PMID:11154345
- CKX1: acts upstream of or within, IMP PMID:17363254; IDA PMID:20825956
- CKX7: acts upstream of or within, TAS PMID:12721786; IDA PMID:20825956
- CKX2: acts upstream of or within, TAS PMID:11154286
- CKX5: acts upstream of or within, TAS PMID:12721786
- CKX3: acts upstream of or within, TAS PMID:11154345; IDA PMID:20825956

GO term: cytokinin catabolic process
The chemical reactions and pathways resulting in the breakdown of cytokinins, a class of adenine-derived compounds that can function in plants as plant growth regulators.
Identifier: GO:0009823
Synonyms: cytokinin breakdown; cytokinin catabolism; cytokinin degradation
Parent terms: is a cytokinin metabolic process; is a hormone catabolic process
